microRNA set: GO0070574 cadmium ion transmembrane transport
Species: Homo sapiens
Database: miEAA, miRWalk GO mature

microRNAs (14):
hsa-let-7b-5p hsa-let-7d-5p hsa-miR-1-3p hsa-miR-122-5p hsa-miR-155-5p hsa-miR-16-5p hsa-miR-193b-3p hsa-miR-218-5p hsa-miR-24-3p hsa-miR-26b-5p hsa-miR-374b-5p hsa-miR-423-3p hsa-miR-484 hsa-miR-615-3p
